Organism: Homo sapiens
Source: Enrichr library CellMarker 2024
Set type: marker genes of a cell type
Resource: http://bio-bigdata.hrbmu.edu.cn/CellMarker/

Genes (31):
- MYC (MYC proto-oncogene, bHLH transcription factor)
- SAMHD1 (SAM and HD domain containing deoxynucleoside triphosphate triphosphohydrolase 1)
- FOLH1 (folate hydrolase 1)
- BLTP3A (bridge-like lipid transfer protein family member 3A)
- PIK3CA (phosphatidylinositol-4,5-bisphosphate 3-kinase catalytic subunit alpha)
- MUC1 (mucin 1, cell surface associated)
- MS4A1 (membrane spanning 4-domains A1)
- IL3RA (interleukin 3 receptor subunit alpha)
- CDKN2A (cyclin dependent kinase inhibitor 2A)
- CD24 (CD24 molecule)
- PTPRC (protein tyrosine phosphatase receptor type C)
- FBXW7 (F-box and WD repeat domain containing 7)
- TSHR (thyroid stimulating hormone receptor)
- CD33 (CD33 molecule)
- BCL2 (BCL2 apoptosis regulator)
- EPCAM (epithelial cell adhesion molecule)
- ERBB2 (erb-b2 receptor tyrosine kinase 2)
- KRT8 (keratin 8)
- COLEC10 (collectin subfamily member 10)
- CDH1 (cadherin 1)
- KRT19 (keratin 19)
- ILRUN (inflammation and lipid regulator with UBA-like and NBR1-like domains)
- KLK3 (kallikrein related peptidase 3)
- BSG (basigin (Ok blood group))
- KRT18 (keratin 18)
- CD44 (CD44 molecule (IN blood group))
- CD68 (CD68 molecule)
- TP53 (tumor protein p53)
- CD163 (CD163 molecule)
- MCL1 (MCL1 apoptosis regulator, BCL2 family member)
- PLEKHA1 (pleckstrin homology domain containing A1)

Gene set: Cancer Cell Blood Human
